Organism: Homo sapiens
Source: Harmonizome
Protein domains predicted for gene products based on sequence similarity to known domain signatures

## Secretion-regulating guanine nucleotide exchange factor
Genes: SERGEF

## GAS2-like protein 1
Genes: GAS2L1

## Renin receptor-like
Genes: ATP6AP2

## Ribosome maturation protein SBDS, N-terminal
Genes: SBDS

## Fatty acyl-CoA reductase
Genes: FAR1, FAR2

## Toll-interleukin 1 receptor domain-containing adaptor protein, Tirap
Genes: TIRAP

## Mitochodrial transcription termination factor
Genes: MTERF1, MTERF2, MTERF3, MTERF4

## TFIIH subunit Ssl1/p44
Genes: GTF2H2, GTF2H2C

## ATP-citrate lyase/succinyl-CoA ligase, active site
Genes: ACLY, SUCLG1

## Uncharacterised protein family UPF0729
Genes: C18orf32

## RNA polymerase Rpc34-like
Genes: POLR3F

## TRM13/UPF0224 family, U11-48K-like CHHC zinc finger domain
Genes: GTSF1, GTSF1L, SNRNP48, TRMT13

## ATPase, V1 complex, subunit F
Genes: ATP6V1F

## Small-subunit processome, Utp13
Genes: TBL3

## GA-binding protein alpha subunit, N-terminal
Genes: GABPA

## Histone deacetylase complex subunit SAP30 zinc-finger
Genes: SAP30, SAP30L

## Threonyl/alanyl tRNA synthetase, SAD
Genes: AARS1, AARS2, PTGES3L-AARSD1, TARS1, TARS2, TARS3

## snRNA-activating protein complex, subunit 3
Genes: SNAPC3

## Hepatocyte growth factor-like
Genes: HGF, MST1, MST1L

## Mitochondrial import inner membrane translocase subunit Tim44
Genes: TIMM44

## UDP-glucose 6-dehydrogenase, eukaryotic type
Genes: UGDH

## Fer-1-like protein 6
Genes: FER1L6

## Protein of unknown function DUF1014
Genes: CCDC124

## KASH domain
Genes: SYNE1, SYNE2, SYNE3, SYNE4

## NADP-dependent 3-hydroxyisobutyrate dehydrogenase, NAD-binding domain
Genes: GLYR1, HIBADH

## Ribosomal protein L34Ae
Genes: RPL34

## Ribosomal RNA large subunit methyltransferase F-like
Genes: METTL16

## Mitochondrial degradasome RNA helicase subunit, C-terminal domain
Genes: SUPV3L1

## Kinase suppressor of RAS, SAM-like domain
Genes: KSR1, KSR2

## tRNA-dihydrouridine synthase, conserved site
Genes: DUS1L, DUS2, DUS3L, DUS4L


Collection: InterPro Predicted Protein Domain Annotations
